Organism: Bos taurus
Source: Gene Ontology annotations
Aspect: biological process
Evidence codes: ISS sequence or structural similarity

Genes annotated directly (1):
- TGFB1 (transforming growth factor beta 1): involved in, ISS

Further genes annotated to more specific terms (14):
- SHOX2 (SHOX homeobox 2)
- MEF2C (myocyte enhancer factor 2C)
- FGF3 (fibroblast growth factor 3)
- ACTN3 (actinin alpha 3)
- JPH2 (junctophilin 2)
- MYOG (myogenin)
- SIRT2 (sirtuin 2)
- MYF6 (myogenic factor 6)
- MRTFB (myocardin related transcription factor B)
- TWIST1 (twist family bHLH transcription factor 1)
- GJA1 (gap junction protein alpha 1)
- MYOD1 (myogenic differentiation 1)
- MYF5 (myogenic factor 5)
- DLL1 (delta like canonical Notch ligand 1)

GO term: regulation of striated muscle tissue development
Any process that modulates the frequency, rate or extent of striated muscle development.
Identifier: GO:0016202
Parent terms: is a regulation of muscle organ development; is a regulation of muscle tissue development
Regulates: regulates striated muscle tissue development
Child terms with annotated genes: negative regulation of striated muscle tissue development (4); positive regulation of striated muscle tissue development (10); regulation of skeletal muscle tissue development (9); regulation of cardiac muscle tissue development (2)
